# EVI2A

Organism: Homo sapiens
Source: miEAA, NPInter mature

microRNAs (49):
- hsa-miR-1197
- hsa-miR-1208
- hsa-miR-1238-3p
- hsa-miR-1324
- hsa-miR-135a-3p
- hsa-miR-135a-5p
- hsa-miR-135b-3p
- hsa-miR-181a-3p
- hsa-miR-181b-5p
- hsa-miR-181c-3p
- hsa-miR-181d-5p
- hsa-miR-187-3p
- hsa-miR-188-3p
- hsa-miR-1915-3p
- hsa-miR-204-5p
- hsa-miR-211-5p
- hsa-miR-2115-3p
- hsa-miR-221-3p
- hsa-miR-222-3p
- hsa-miR-26a-2-3p
- hsa-miR-302a-3p
- hsa-miR-3065-3p
- hsa-miR-3166
- hsa-miR-3200-3p
- hsa-miR-329-3p
- hsa-miR-33a-3p
- hsa-miR-34a-3p
- hsa-miR-34c-3p
- hsa-miR-362-3p
- hsa-miR-367-3p
- hsa-miR-4262
- hsa-miR-4272
- hsa-miR-4275
- hsa-miR-4287
- hsa-miR-4328
- hsa-miR-500a-3p
- hsa-miR-500b-5p
- hsa-miR-501-3p
- hsa-miR-502-3p
- hsa-miR-520g-3p
- hsa-miR-520h
- hsa-miR-543
- hsa-miR-548v
- hsa-miR-561-3p
- hsa-miR-603
- hsa-miR-607
- hsa-miR-623
- hsa-miR-890
- hsa-miR-944
